Phenotype: Hyperextensible hand joints
Species: Homo sapiens
Database: Human Phenotype Ontology gene annotations
Description: The ability of the joints of the hand to move beyond their normal range of motion.
Identifier: HP:0005639
Parent terms: is a Small joint hypermobility
Child terms with annotated genes: Hyperextensible thumb (1)

Genes with this phenotype in their diseases (4):
- MOCS3 (molybdenum cofactor synthesis 3): Molybdenum cofactor deficiency, type B2 (OMIM:621373, 1/1)
- RSPRY1 (ring finger and SPRY domain containing 1): Progressive spondyloepimetaphyseal dysplasia-short stature-short fourth metatarsals-intellectual disability syndrome (ORPHA:457395, frequent)
- SON (SON DNA and RNA binding protein): ZTTK syndrome (ORPHA:500150, occasional)
- SPART (spartin): Troyer syndrome (OMIM:275900, 2/2)

Further genes annotated to more specific terms (1):
- USP9X (ubiquitin specific peptidase 9 X-linked)
